Organism: Homo sapiens
Source: Harmonizome dataset Guide to Pharmacology Chemical Ligands of Receptors
Set type: ligand (chemical)
Association: receptor-ligand (chemical) associations by expert curation
Measurement: association by literature curation

Genes (1):
SLC6A4

Gene set: sertraline
A member of the class of tetralins that is tetralin which is substituted at positions 1 and 4 by a methylamino and a 3,4-dichlorophenyl group, respectively (the S,S diastereoisomer). A selective serotonin-reuptake inhibitor (SSRI), it is administered orally as the hydrochloride salt as an antidepressant for the treatment of depression, obsessive-compulsive disorder, panic disorder and post-traumatic stress disorder. (Chemical Entities of Biological Interest Ontology, CHEBI_9123)
Link: http://www.guidetopharmacology.org/GRAC/LigandDisplayForward?ligandId=4798
